microRNA set: GO0045039 protein import into mitochondrial inner membrane
Species: Mus musculus
Database: miEAA, miRWalk GO mature

microRNAs (1):
- mmu-miR-124-3p
